lateral terminal nucleus of the accessory optic tract, ventral part
Mus musculus (genes given as human orthologs), Harmonizome dataset Allen Brain Atlas Adult Mouse Brain Tissue Gene Expression Profiles

Set type: tissue
Association: gene-tissue associations by differential expression of gene across tissues
Measurement: gene expression by in situ hybridization

High expression (591):
ABCC8, ST3GAL6, ZPLD1, ANGPTL3, SPATA46, SUSD5, PAQR5, ATR, PHEX, RNASEH2B, ZNF580, ZNF638, SLC30A1, CLPSL2, TACC3, NMNAT1, HP, DDX4, ILDR1, GBP6, TMEM140, ACTRT3, DMRT1, RUMY1, GK,
UCP1, ZBTB6, GRP, SPATA19, CAPRIN2, OTUD6A, GARIN1B, SCAF11, NT5C2, NOP58, ALDH1A2, UBE2L6, ATP2C1, MICALL2, EIF3L, PHAF1, CCDC158, TAAR9, CKMT2, WTIP, HDAC10, APOC4, SLC16A3, DNAH8, CAVIN4,
CES3, PGM5, UVSSA, ZC3H7B, NID1, GPR141, HIPK4, LGSN, C1orf185, TMEM150B, HAS1, TRIML1, CES4A, FAM89A, CYSRT1, RHOH, RIPK1, DUOXA2, FCGRT, IL10, GRPEL2, TTPA, GNA12, EFNA2, NR2E3,
SMIM1, CLEC4M, MAD2L1BP, OTOP3, KLRD1, IGHMBP2, DIAPH3, FAM180A, HES3, SLC26A11, CIMIP6, PIAS2, ZNF35, SNX4, CEL, IL24, KCNK6, STK33, IFI16, WNT3A, BCAS1, UGT3A1, EFCAB7, GPT2, NOTCH3,
ADGRF4, CFL2, FOXD1, RASSF7, MOCS3, MMP10, TES, SLC30A8, ELL3, MINPP1, NUDT17, PRSS58, AP2M1, MMP8, GRXCR1, ZNF711, DSE, CFAP276, CLDN18, SLC6A12, PASK, TMPRSS11F, CALCRL, SERPINB7, AMIGO3,
LBR, KATNA1, KCTD19, SLC38A11, CENPU, ZNF524, OLFM4, PTH2R, C15orf40, RAB19, AP1M2, TMEM64, SLC27A3, GDF2, C7, ACOT8, ITM2A, SEMA3F, PROS1, HAUS3, RPS27L, UNC45B, KNL1, ZNF726, OARD1,
RIBC1, CYB561A3, SIX5, PRDM6, BLOC1S4, DKK1, UACA, MYL9, NR1H3, GPR33, UGT1A1, POLR3G, RAG1, ITK, LCP2, ALG8, OVCA2, THBD, RNF141, HEXA, SLC13A3, FCMR, ACKR5, PUDP, JRKL,
LRCOL1, VWF, RAD51D, HTRA3, PCYT1A, C5orf46, ARSI, AHNAK, AMPD1, OAS3, NFYC, STYXL2, KPLCE, APOA2, OR1M1, MMS22L, BMAL2, CST8, TXK, TAF3, LRRC39, C15orf61, SLC8B1, USPL1, NSF,
ARHGAP30, DENND1C, SLC6A13, NQO2, SMPDL3B, OPN4, TOMM40L, FERD3L, EFEMP1, NKPD1, SPECC1, COLEC12, OR52I2, CTSE, BNC2, DPY19L4, PARP10, MRC1, IL12RB2, OR8H1, PIGN, ABCA1, LTBP4, POLE2, RHBDL2,
TKTL2, OSER1, CSHL1, ENPP1, STMND1, SPINT1, CAD, RAD9B, COL1A1, ALOXE3, COXFA4L3, THOC1, OR4D5, SLC34A2, SPACA7, CCDC110, CATSPERG, AMN, PRMT7, EDN1, ZNF627, UNC13C, MEGF6, CFH, AP1G2,
SUCLG2, CHSY1, ABHD15, NR1H4, ITIH2, RAB20, CSTF2, MXRA8, HEPH, SYCP1, UTP11, VSTM4, ZFYVE19, FCRL1, KIRREL1, ITGBL1, PRR9, TLL1, PWWP3B, SUN5, NXT2, SPMIP5, TENT4B, AEBP1, TMEM52B,
MYOC, GDPD1, FN1, KRTCAP3, CTSF, UBE4A, MFNG, ADAMTSL1, ZNF334, RPP40, KRT8, CCDC121, LIPM, SPATA21, GCM1, BLOC1S5, ECM2, TEX12, ADAM20, SLC10A6, C8orf76, SLC22A25, TMEM221, NIBAN2, MED1,
TBX19, COP1, SGF29, NMU, REEP3, SH2D1A, RNF135, ENG, PLAT, TAP2, RNASE9, HORMAD1, CLEC12A, NEK3, TRIM42, NINL, OOSP2, KCNU1, OLFML3, TTC21B, TXNDC2, MACC1, PTPMT1, ARHGAP28, CCDC17,
CCR8, MRO, RFT1, VAMP5, FAM221A, SMAD7, NEMP2, IL1R1, CENPE, IL2RA, CHST6, CDH19, BCHE, KHNYN, SMOC1, TERF2IP, SLC6A20, VIP, UPK2, ELK4, LRG1, MBTD1, NMI, UGT1A4, GPA33,
AZI2, MTM1, PTF1A, BPGM, IL33R, SELENBP1, CFAP119, SGCE, ZNF567, ALX4, PRXL2C, VPS18, SERPINB13, SOAT1, CYP2C8, CITED2, LRRC19, KLHL42, NID2, EGFL6, DOCK5, SLC43A1, PEX12, RENBP, SLCO4C1,
ZNF691, TEX47, PDCD2L, PQBP1, QTMAN, HIGD1C, GXYLT1, KRT79, CEP192, PRKAG3, DESI1, SDHAF2, CIITA, LYSET, NEUROD6, TAAR2, FBXL9P, TIFAB, PTGIS, TNS3, LRP4, ZDHHC16, BARX1, STOML3, RBAK,
NFKBIL1, PFN4, RWDD4, CRY1, SERPIND1, ADGRE5, FBXW5, KRT76, TRIM6-TRIM34, TMEM240, CTSC, METTL15, LCN6, TNFRSF18, ACTL9, PIWIL4, ADGRD1, ART1, DTNA, OTOP1, DNAJC19, PRF1, AIRIM, CREB5, PCCA,
FZD2, ZNF502, VCL, CIP2A, ETV2, LY6G6D, SLC26A2, COL13A1, TNFSF15, WNK4, ZNF496, TMPRSS11D, GATA5, OXLD1, POR, NYX, KCTD18, TBX22, C2, MAP7D3, JHY, ACY1, PP2D1, LAMP2, EGFR,
TRIM68, CYB5R2, LOC102723899, ALDH7A1, RNF111, IGF2BP2, MAD2L1, B9D2, INTS4, CD14, GLOD5, PABPC4L, AXL, CCDC70, SMO, MAP3K14, SOCS4, ITGB2, MEGF10, LTBP1, CENATAC, CHD1, LILRA5, AADAC, TMEM126B,
VKORC1, LAS1L, HAL, ZNF692, NALCN, OR3A3, APOBEC4, GEMIN4, INKA1, NRN1L, YBEY, GPR3, MUSTN1, HTR2C, PEAR1, SPATA4, NOX4, CSE1L, CLDN17, CPED1, GPR108, AXIN1, SCX, PLD4, TMC6,
SLC25A45, OR14J1, TMIE, CPB2, TIMP1, IGF2, PRRG4, TOX, ADCY10, GZMK, GPR15, ZFP36, ATM, CCR2, SLC27A5, BTC, BST1, ITGB7, NADK2, NRL, OR10P1, CCR9, CFAP20DC, CSRP1, STARD6,
HEATR5A, TEK, SPINT4, ABCA9, ISYNA1, TTLL4, MCM5, ZCCHC24, TINAGL1, HERC6, TEX9, CSRP3, OR4K5, ESRP2, NUFIP1, RC3H1, PDXP, GLI2, SFTPD, CD3D, DSC3, UBXN2A, GPR151, RPA3, TSPO2,
CPA2, COL4A6, LOC152586, ZDHHC13, EPOR, TIRAP, ZSCAN29, RPS14, FAAP24, DLEC1, TRIB2, LYZ, MFAP5, SFRP5, FAM13C, TSSK2, APOA1, SLC25A20, SERPING1, CLMB, FIGNL1, PYGL, BMP2, TICAM1, BTN2A2,
UBXN10, TMEM212, TNFRSF1A, FGL2, PRDM9, TCF7L1, SERPINH1, GJB2, SLC37A1, TMEM216, ZNF780B, PDCD1LG2, CYP3A7, IL6ST, METTL13, GATA4

Low expression (658):
ACTBL2, TMEM273, DNAL1, CTBS, TLX2, SLC24A5, RABGAP1L, SH3PXD2A, C10orf90, RIIAD1, CIMIP5, USP53, CCDC122, STX3, CCDC185, TCFL5, ARMCX5, MSH4, DRAM1, SIRT4, TMEM114, MARS2, VHL, PLSCR4, POPDC2,
ASB14, MRPS25, WDPCP, DEPDC7, CLN6, AANAT, THUMPD2, KRT84, MXD3, CEP89, DNAH6, MCTS1, CABLES1, REC114, PRRX1, ADAMTS18, CNGA2, SPRTN, LSM3, KLHL15, MRPS23, RGS20, AP1AR, DRC10, ALKBH1,
ACVR1, RIDA, PCDHB5, FREM1, CCDC178, ZNF408, OTUD4, C1orf74, MIER2, SRL, SLC17A2, EBPL, ATAD2B, STK3, MTO1, SLC25A31, GIMAP4, DERL3, MATCAP1, FAM53C, IFIT1, HMCN1, C20orf96, FHAD1, CCDC71L,
FDXR, FILIP1, ANAPC13, ERI1, B3GAT3, SAXO1, P2RX2, AAR2, TPH1, C16orf86, CSPP1, OR4N5, TIGD3, ALPK2, RPL7L1, CCL17, COL20A1, INHBA, PARP4, LRRC71, AADACL4, NR2C2AP, NFAM1, GJA3, HOXD8,
PRDM4, PRLHR, PRKAR2A, DENND3, NCOR1, AICDA, THADA, OR10V1, TEX35, PHYKPL, STX11, GCNT1, DNAH9, H2AC15, UTP25, CYP24A1, RAB8A, ZNF879, MRPL9, VEPH1, PHOX2A, TRIM27, RIOX2, PYROXD2, QTGAL,
HMBS, RD3, GALC, TNN, ALDH1A3, RAPSN, HOXA2, XCL1, SULT1C2, IL36A, GNG10, ZNF208, NDUFA7, ACACB, METTL9, ASIC5, SLC39A11, DUSP9, HSD17B10, C22orf23, CDCA7, CTDP1, RNF38, TMEM62, ROR1,
ZNF260, CD72, SMIM5, NOTUM, CMPK1, IFT140, PCDHB1, SPATA31G1, ACADM, TIGD4, SRD5A3, HOXB3, THNSL2, ATG12, SIT1, BIRC5, TEX261, DDAH2, OTULINL, CIMAP1C, NPY2R, TXNRD3, GLI1, LMF1, EID2B,
IBSP, VWA5A, CRYBG2, CASC3, LRRC14, ALPK3, CSN2, PAK6, USO1, PIGF, CASP8, SPECC1L, RPS17, LSM1, SELP, ZNF511, ADAM19, OR1D2, BRCA2, MR1, ACER1, PCDH8, MFSD11, ESR2, REG1A,
OBSCN, FOSL1, GRIK4, SPRR1A, LRRC8D, NPC1L1, EMC10, CAPSL, LAMP3, NANOG, DIP2C, GNS, GHRHR, CYB561D2, ANKAR, NAGK, TBX21, TYSND1, CPA5, TM7SF2, PRAP1, RETREG1, TSSK4, TCTN2, TEX22,
OAS2, RPP25L, TMEM204, CHST4, HUNK, BMPR1B, GPR6, BARX2, SLC5A9, TRIM38, LRRC34, GPRIN2, PARPBP, OR51I1, FABP3, GALNT7, BABAM2, NHEJ1, IRF8, KIF26A, F7, POLH, C9orf85, TTC9C, MSRB3,
TMEM117, HOXB8, RBKS, CAPN3, NFATC2IP, CENPN, H1-2, ATG16L1, FKBP11, NOTCH4, PFAS, CDH15, EPS8L1, AKNAD1, EPPIN, MMRN1, PCLAF, SPMAP2, EPHA3, SLC61A1, TYW5, INTS12, TBX20, LY6G6C, L3HYPDH,
DMBX1, BBS1, STAG2, FFAR2, STK40, APEX2, PARD3, TMC4, OSR2, GINS1, CDC73, SMG8, FAM181B, TOR2A, LMNTD2, LEMD3, B3GNT3, AQP1, SALL3, INHBE, GPR62, PGLYRP3, CCNL1, NAV1, LRRC30,
BCL2L13, CHST10, PTGER1, TMED3, ZNF205, TMEM54, KRT82, TPP2, CLDN9, CEACAM19, NCF2, OSM, TMTC1, PIWIL2, E4F1, NR0B2, MTRFR, MFSD12, RFXANK, MORN3, LGALS12, FRRS1L, FPGS, SDF2L1, GPR82,
TBC1D10C, ACBD4, DLGAP5, ORC2, LIMD1, PTPN1, TAF1D, PLIN2, ARID3A, COMMD2, C2orf68, MRGPRX3, NTN3, HOXB1, MOSPD2, IGF1, PRKAB1, RHOC, PRSS35, IRF1, TBX3, PRSS50, MAGOHB, TCP11L1, STAB2,
RIBC2, GNAI3, TNFRSF10A, SMARCA4, PUSL1, ZBTB21, GHRH, CCDC18, GFRAL, CFAP300, USP43, TMEM247, ZNF14, RPA2, SLC35D2, KRTCAP2, IL6, EIF2S1, RPUSD4, CHCHD4, F11, SLC30A5, CISH, CCDC38, SHLD1,
PLK3, IPO13, AKR1B1, HACL1, BBOX1, APOBR, CDC14A, XIRP2, MGAT2, POT1, MAOA, XRRA1, TPH2, TCTA, SLC22A16, LRRC27, CHMP2B, NSUN6, LOXL2, PPP1R2, ERN1, ZCWPW2, PPFIA1, CXCR1, ANKRD61,
IGSF5, FAM170A, ONECUT2, KBTBD12, GM2A, VMA22, DNAJB4, PIK3CG, YEATS4, GALNT4, SRBD1, POLI, UBE2Q2, DNAI2, LVRN, PANX1, PHF21B, PIERCE1, CEP55, ALOX5, IL20RB, CD3E, CCDC32, KATNBL1, FASTKD2,
ADAMTS6, MEPCE, EXOC5, OR1S1, URI1, BTAF1, FUT4, ZNF175, XKR5, PCYT1B, PDCD6, LRFN3, DDX11, MGAT4B, GAS2L1, PRPF18, AMER3, LSM10, PGGHG, CXCL16, POLR3E, GPHA2, SNX31, SMIM7, BCL3,
CEP126, DAO, TMEM39B, FGF16, TMEM190, BACE2, SLC44A3, HSD11B1, FMNL3, CYP17A1, PLET1, PADI1, TNFSF13, METTL23, LIN9, CSGALNACT2, HPSE2, SNRPD3, MED10, PGAP3, ZC3H8, PHF8, CEBPA, GPR180, ZNF592,
ZNF697, MCTP1, TMEM266, KCNB2, CD3G, CRYBA2, ART4, COPB2, BOC, BRME1, NODAL, SMIM23, KLK5, CEBPG, PTGS2, RDH5, APOM, DPH7, ALG10, ICAM1, EDEM1, HMGXB3, IPO5, ATG2A, RAVER1,
DHRS7, ADGRG3, GYG1, TOR1A, ZHX3, DYNLT4, TRIM72, TMEM121, RNF19B, SLFNL1, KRT35, RBM11, UAP1L1, BEAN1, SRR, HM13, LTC4S, TMEM209, HACD1, TMA7, RYR3, IMPG2, BIN3, MYLK3, KPRP,
CRX, KLHDC1, FGF8, PRMT6, MKKS, IRGC, WIZ, ALK, MED21, CCL3L3, ZBTB41, MORN1, RBBP9, ENTPD5, DNAAF19, OR4K1, BTBD1, RAC2, LOC100507656, CFAP58, MBTPS2, FRMPD4, ACTL6A, C2CD5, HYPK,
LRRC46, APOL6, GPR61, BICC1, AASDH, SPMAP2L, ARL6, STK26, RNASEH1, SOSTDC1, TMEM186, PATL2, ZNF799, CEP152, HDAC4, UFL1, MREG, F5, RALGPS1, MORN5, UTP18, CLOCK, ME2, LRRC73, ZNF689,
SLC7A5, RB1CC1, IFT52, RAB5C, ARV1, SCEL, GNG12, FAM81B, ADAM7, MYORG, CETN3, FAM184A, PAX4, STXBP3, KLF11, ZC2HC1B, EMC6, SLC33A1, NEXN, CYP4F2, FAM117A, CEPT1, HS3ST2, LOC100130301, IFT27,
GUCY1B1, ZNF444, BTNL9, MAP9, MIA, EIF4EBP3, POLR2B, FSD2, TAS2R7, GEN1, TBC1D19, ODAD3, MGAM, ASCL2, ALG6, TRMT11, OFD1, POLG2, KLKB1, EVX1, NEURL1B, LRCH2, ALPG, LCLAT1, RPP14,
SMYD3, CD79B, PHF6, RDH12, TAPT1, TARM1, SERTAD2, MFRP, CEP295, LSG1, CCDC90B, CHRNB1, ZBTB24, OR9Q1, TYW3, USP50, TMEM69, ZDHHC24, STAT2, PRG3, FOLR2, AJUBA, EIF2A, EHMT1, CCNJ,
ZNF395, GALNT2, PRDM10, ACP1, KDM4D, COL5A3, TMTC3, GREB1L
